Disease: cerebral malaria
Species: Mus musculus
Database: Rat Genome Database disease ontology annotations
Description: A malaria that involves neurologic damage resulting from blockage of the blood vessels, caused due to the infection of the red blood cells by Plasmodium species.
Identifier: DOID:14069
Synonyms: malarial encephalitis; Malaria Meningitis
Parent terms: is a malaria; is a Central Nervous System Protozoal Infections
Evidence codes: IDA direct assay; IEP expression pattern; IMP mutant phenotype; ISO sequence orthology

Genes annotated directly (13):
- Ace2 (angiotensin converting enzyme 2): susceptibility, ISO PMID:20117248
- Jak3 (Janus kinase 3): IMP PMID:22363534
- Il1rl1 (interleukin 1 receptor-like 1): treatment, IMP PMID:25682948
- Prkaa2 (protein kinase, AMP-activated, alpha 2 catalytic subunit): IEP PMID:29107705
- Clec12a (C-type lectin domain family 12, member a): ameliorates, IMP PMID:31269448
- Nrg1 (neuregulin 1): IEP PMID:29636063 | treatment, ISO PMID:24433482
- Cd36 (CD36 molecule): IMP PMID:17367535
- Il33 (interleukin 33): IEP PMID:25682948 | treatment, IDA PMID:25659095
- Aqp4 (aquaporin 4): disease progression, IEP PMID:21904632
- Tnfrsf1b (tumor necrosis factor receptor superfamily, member 1b): IMP PMID:12228317
- Pik3cg (phosphatidylinositol-4,5-bisphosphate 3-kinase catalytic subunit gamma): IMP PMID:25775137
- Lta (lymphotoxin A): IMP PMID:12021316
- Cast (calpastatin): IEP PMID:16236382
